GO term: regulation of potassium ion transmembrane transport
Species: Xenopus laevis
Database: Gene Ontology annotations
Description: Any process that modulates the frequency, rate or extent of potassium ion transmembrane transport.
Identifier: GO:1901379
Synonyms: regulation of potassium ion membrane transport
Parent terms: is a regulation of potassium ion transport; is a regulation of monoatomic cation transmembrane transport
Regulates: regulates potassium ion transmembrane transport
Aspect: biological process
Evidence codes: IEA electronic annotation; ISS sequence or structural similarity

Genes annotated directly (2):
- kcnab2.L (potassium channel, voltage gated subfamily A regulatory beta subunit 2 L homeolog): acts upstream of or within, ISS
- kcns1.L (potassium voltage-gated channel, modifier subfamily S, member 1 L homeolog): acts upstream of or within, IEA
